GO Biological Process Annotations 2023
Organism: Homo sapiens
Source: Harmonizome
curated annotations of genes with biological processes

ABT1, PRKDC, XRCC5 (small-subunit processome assembly)
ADAMTS12, CXCL10, FGF1, FOXP1, ITGAX (regulation of endothelial tube morphogenesis; Any process that modulates the frequency, rate or extent of endothelial tube morphogenesis. (Gene Ontology, GO_1901509))
AXL, GAS6, PRDM1, ZBTB1, ZNF683 (regulation of natural killer cell differentiation; Any process that modulates the frequency, rate or extent of natural killer cell differentiation. (Gene Ontology, GO_0032823))
PAEP (negative regulation of sperm capacitation)
NOS3 (negative regulation of muscle adaptation; Any process that stops, prevents, or reduces the frequency, rate, or extent of muscle adaptation. (Gene Ontology, GO_0014745))
CIB1, H4C9, MYB, PF4, PRMT1 (negative regulation of megakaryocyte differentiation; Any process that stops, prevents, or reduces the frequency, rate or extent of megakaryocyte differentiation. (Gene Ontology, GO_0045653))
FUT8 (GDP-L-fucose metabolic process; The chemical reactions and pathways involving GDP-L-fucose, a substance composed of L-fucose in glycosidic linkage with guanosine diphosphate. (Gene Ontology, GO_0046368))
AK4 (nucleoside diphosphate biosynthetic process; The chemical reactions and pathways resulting in the formation of a nucleoside diphosphate, a compound consisting of a nucleobase linked to a deoxyribose or ribose sugar esterified with diphosphate on the sugar. (Gene Ontology, GO_0009133))
CLN3, PLA2G5, SYT11 (regulation of phagosome maturation)
GPM6B, ITGB3, NOS1, SNCA (regulation of serotonin uptake; Any process that modulates the frequency, rate or extent of the directed movement of the monoamine neurotransmitter serotonin into a cell. (Gene Ontology, GO_0051611))
RFK (riboflavin biosynthetic process; The chemical reactions and pathways resulting in the formation of riboflavin (vitamin B2), the precursor for the coenzymes flavin mononucleotide (FMN) and flavin adenine dinucleotide (FAD). (Gene Ontology, GO_0009231))
IL6ST, SRC, YAP1 (intestinal epithelial cell development; The process whose specific outcome is the progression of a columnar/cuboidal epithelial cell of the intestine over time, from its formation to the mature structure. (Gene Ontology, GO_0060576))
IRF2BPL (development of secondary female sexual characteristics; The process whose specific outcome is the progression of the secondary female sexual characteristics over time, from their formation to the mature structures. In female humans, these include growth of axillary and pubic hair, breast development and menstrual periods. Their development occurs in response to sex hormone secretion. (Gene Ontology, GO_0046543))
CBL, SRC (entry of bacterium into host cell)
FCN1, FCN2, FCN3, SCARB1 (recognition of apoptotic cell; The process in which a cell interprets signals (in the form of specific proteins and lipids) on the surface of a dying cell which it will engulf and remove by phagocytosis. (Gene Ontology, GO_0043654))
PLSCR1, PTDSS1, PTDSS2, SLC27A1 (phosphatidylserine biosynthetic process; The chemical reactions and pathways resulting in the formation of phosphatidylserines, any of a class of glycerophospholipids in which the phosphatidyl group is esterified to the hydroxyl group of L-serine. (Gene Ontology, GO_0006659))
PLPP6 (terpenoid catabolic process; The chemical reactions and pathways resulting in the breakdown of terpenoids, any member of a class of compounds characterized by an isoprenoid chemical structure. (Gene Ontology, GO_0016115))
ME1, ME2, PGAM1, TIGAR (regulation of NADP metabolic process; Any process that modulates the frequency, rate or extent of NADP metabolic process. (Gene Ontology, GO_1902031))
IQGAP1, IQGAP2, IQGAP3 (mitotic actomyosin contractile ring assembly)
BMP2, BMP4, TBX2, TBX3 (cardiac jelly development)
MGST1, NHERF1 (glutathione transport; The directed movement of glutathione, the tripeptide glutamylcysteinylglycine, into, out of or within a cell, or between cells, by means of some agent such as a transporter or pore. (Gene Ontology, GO_0034635))
GPC3, OXSR1, PKD1, PKD2, WNT11 (mesonephric duct development; The process whose specific outcome is the progression of a mesonephric duct over time, from its initial formation to a mature structure. A mesonephric duct is a tube drains the mesonephros. (Gene Ontology, GO_0072177))
PARK7, SCNN1A, SCNN1B, SCNN1D, SCNN1G (cellular response to aldehyde)
GAS6, POSTN (cellular response to vitamin K; Any process that results in a change in state or activity of a cell (in terms of movement, secretion, enzyme production, gene expression, etc.) as a result of a vitamin K stimulus. (Gene Ontology, GO_0071307))
EPHX2 (olefinic compound catabolic process)
HAND1, HOPX, SRF (trophectodermal cell differentiation; The process in which a relatively unspecialized cell acquires the specialized features of a trophectoderm cell. (Gene Ontology, GO_0001829))
CUZD1 (trypsinogen activation; The proteolytic processing of trypsinogen to the active form, trypsin. (Gene Ontology, GO_0032023))
GAK, HSPA8, VPS4A (vesicle uncoating; A protein depolymerization process that results in the disassembly of vesicle coat proteins. (Gene Ontology, GO_0072319))
PNP, PRPS1 (urate biosynthetic process; The chemical reactions and pathways resulting in the formation of urate, the anion of uric acid, 2,6,8-trioxypurine. (Gene Ontology, GO_0034418))
HES1, NOTCH1, SIRT2, SOX11 (negative regulation of gliogenesis; Any process that stops, prevents, or reduces the frequency, rate or extent of gliogenesis, the formation of mature glia. (Gene Ontology, GO_0014014))
